Gene set: RIG-I-like receptor signaling pathway
Species: Danio rerio
Database: FishEnrichr library KEGG 2019
Set type: genes taking part in a curated pathway

Genes (61):
- atg12 (ATG12 autophagy related 12 homolog (S. cerevisiae))
- atg5 (ATG5 autophagy related 5 homolog (S. cerevisiae))
- azi2 (5-azacytidine induced 2)
- casp10 (caspase 10, apoptosis-related cysteine peptidase)
- casp8 (caspase 8, apoptosis-related cysteine peptidase)
- chuk (component of inhibitor of nuclear factor kappa B kinase complex)
- cxcl8a (C-X-C motif chemokine ligand 8a)
- cxcl8b.3 (C-X-C motif chemokine ligand 8b, tandem duplicate 3)
- cyld (CYLD lysine 63 deubiquitinase)
- cyldl (cylindromatosis (turban tumor syndrome), like)
- ddx3xa (DEAD-box helicase 3 X-linked a)
- ddx3xb (DEAD-box helicase 3 X-linked b)
- dhx58 (DExH-box helicase 58)
- fadd (Fas associated via death domain)
- ifih1 (interferon induced with helicase C domain 1)
- ifnphi1 (interferon phi 1)
- ifnphi3 (interferon phi 3)
- ikbkb (inhibitor of nuclear factor kappa B kinase subunit beta)
- ikbke (inhibitor of nuclear factor kappa B kinase subunit epsilon)
- ikbkg (inhibitor of nuclear factor kappa B kinase regulatory subunit gamma)
- il12a (interleukin 12a)
- il12ba (interleukin 12Ba)
- irf3 (interferon regulatory factor 3)
- irf7 (interferon regulatory factor 7)
- map3k1 (mitogen-activated protein kinase kinase kinase 1, E3 ubiquitin protein ligase)
- map3k7 (mitogen-activated protein kinase kinase kinase 7)
- mapk10 (mitogen-activated protein kinase 10)
- mapk11 (mitogen-activated protein kinase 11)
- mapk12a (mitogen-activated protein kinase 12a)
- mapk12b (mitogen-activated protein kinase 12b)
- mapk13 (mitogen-activated protein kinase 13)
- mapk14a (mitogen-activated protein kinase 14a)
- mapk14b (mitogen-activated protein kinase 14b)
- mapk8a (mitogen-activated protein kinase 8a)
- mapk8b (mitogen-activated protein kinase 8b)
- mapk9 (mitogen-activated protein kinase 9)
- mavs (mitochondrial antiviral signaling protein)
- nfkb1 (nuclear factor of kappa light polypeptide gene enhancer in B-cells 1)
- nfkbiaa (nuclear factor of kappa light polypeptide gene enhancer in B-cells inhibitor, alpha a)
- nfkbiab (nuclear factor of kappa light polypeptide gene enhancer in B-cells inhibitor, alpha b)
- nlrx1 (NLR family member X1)
- otud5a (OTU deubiquitinase 5a)
- pin1 (peptidylprolyl cis/trans isomerase, NIMA-interacting 1)
- rela (RELA proto-oncogene, NF-kB subunit a)
- rigi (RNA sensor RIG-I)
- ripk1l (receptor (TNFRSF)-interacting serine-threonine kinase 1, like)
- sike1 (suppressor of IKBKE 1)
- sting1 (stimulator of interferon response cGAMP interactor 1)
- tank (TRAF family member-associated NFKB activator)
- tbk1 (TANK-binding kinase 1)
- tbkbp1 (TBK1 binding protein 1)
- tkfc (triokinase/FMN cyclase)
- tnfa (tumor necrosis factor a (TNF superfamily, member 2))
- tradd (tnfrsf1a-associated via death domain)
- traf2a (Tnf receptor-associated factor 2a)
- traf2b (Tnf receptor-associated factor 2b)
- traf3 (TNF receptor-associated factor 3)
- traf6 (TNF receptor-associated factor 6)
- trim25 (tripartite motif containing 25)
- zgc:171775 (zgc:171775)
- zmp:0000001127 (zmp:0000001127)
